Organism: Mus musculus
Source: miEAA, miRTarBase mature

microRNAs (1):
mmu-miR-324-3p

microRNA set: Wdr85
